# Rho-activating G protein-coupled receptor signaling pathway

Organism: Gallus gallus
Source: Gene Ontology annotations
Aspect: biological process
Evidence codes: IEA electronic annotation

A G protein-coupled receptor signaling pathway in which the signal is transmitted via the activation of Rho activity. Rho is a family of small (~21 kDa) signaling G proteins that include RhoA, Cdc42, and Rac1.

Genes annotated directly: involved in, IEA (6):
- GNA12 (G protein subunit alpha 12)
- P2RY8 (purinergic receptor P2Y8)
- ADGRL3 (adhesion G protein-coupled receptor L3)
- ADGRG1 (adhesion G protein-coupled receptor G1)
- ARHGEF12 (Rho guanine nucleotide exchange factor 12)
- GNA13 (G protein subunit alpha 13)

Identifier: GO:0160221
Parent terms: is a G protein-coupled receptor signaling pathway
